Factor: ZNF777 (zinc finger protein 777)
Species: Homo sapiens
Database: ChIP-Atlas target genes
Method: ChIP-seq peaks within 5 kb of the transcription start site, averaged over public experiments; at most 1,000 genes are listed

Genes ranked by mean peak score (1000):
SLC44A1, NPAS4, XRRA1, SPCS2, UNKL, CNFN, SPTBN4, STXBP3, THOC1, SNAP29, PI4KA, SEPSECS, TOE1, MUTYH, XKR7, CFDP1, IFT70A, IFT70B, G2E3, ECHDC2, TAFA4, IQSEC3, PSMD14, TTC23L, ZNF862,
MVB12A, RAB33B, PLEKHG4, RRAD, CCDC63, PANK2, CNOT11, ESCO1, RCL1, VPS16, PCED1A, AMMECR1L, SH3BGRL2, NF2, RAB37, SLC35A5, ATG3, MATN1, NFIX, MAFG, ZNF396, SUPT20H, STK32C, LRRC27, SPACA9,
AK8, GPR160, TP53BP2, POLG, BUD13, TNNI3, CDYL, TMEM168, SKIC8, CD302, RTBDN, PHLDB2, KRAS, EEF1AKMT2, NMI, COG1, PDP2, LYPD3, MAN1A2, HECTD2, TMBIM1, APBB2, RTN4RL2, FKBP9, TRIM62,
SYPL2, MTBP, MRPL13, INSM2, GTPBP6, PELI1, NPTXR, SPATA9, RHOBTB3, STUB1, RHBDL1, JMJD8, TENT5B, D2HGDH, PDE8A, RUNX1, FRG2C, CCN2, KCNK9, LIN28A, TSEN54, CASKIN2, COCH, MMP14, PRKAR2A,
BLMH, ACSF3, ACVR1C, RPS29, LRR1, PGBD2, RB1, SEZ6L2, ASPHD1, RNF19A, HEYL, LDHA, RUFY3, GGNBP2, TPM4, LZTS3, AHDC1, COL9A3, LSR, DUSP28, ANKMY1, EXOC6B, GPCPD1, FGFR4, GNG8,
HSPA6, XYLB, PCGF2, KLF5, CRYBG1, RBM7, C11orf71, HES3, COG7, AP5S1, ERCC4, PDP1, OTUD4, CAVIN1, NECAP2, PIGBOS1, PIGB, CDKN2C, NBEA, MTRNR2L1, RANBP9, PRRT3, RARA, PLPP1, IFIT5,
ACTR6, CAND1, MEX3B, ARK2N, PPM1D, SLBP, SHKBP1, DAP, RIPK4, CDC42BPG, TDRKH, HES2, ESPN, NDUFB2, ACAP2, POMT1, ARHGAP26, LAMTOR5, RBM48, PEX1, SMYD3, AKTIP, RGPD8, RGPD5, USP3,
CLN3, APOBR, ZFAND4, RABGEF1, SACK1D, FAM24A, MTUS1, NKX1-1, FKBP5, ASF1B, SMARCA5, CAB39, XKR8, NRTN, NBEAL1, ZNF764, MRPL38, HERC5, RGPD6, KANK3, BAZ1B, SLC25A23, CRB3, S100P, MZF1,
SYNM, PFN4, FAM228B, GINM1, EIF2AK3, BBS9, IKBIP, APAF1, WDR27, CRY1, C6orf120, NME4, DECR2, CD2BP2, WIZ, HELZ2, SH2D4A, C2CD4A, CCS, CCDC87, PPL, USP1, PAWR, SERPINB1, TES,
SYT7, AAR2, FZD6, HTR5A, C17orf58, CELSR3, ABRAXAS1, FOXC1, RRBP1, NPR1, SLK, NADK, ADRA2B, TTC39A, NCOA5, DUSP1, TCFL5, NUDT3, SLC25A29, DNMT3B, UBR7, GON7, TMX4, SLC16A3, CLN8,
MYPOP, FBXL5, SMIM17, PLLP, RNF2, MCIDAS, TP53INP1, JAG1, DUX4, ZNF497, UBE2V2, ITGB4, PLEKHA1, ERO1B, DST, BEND6, NPL, MESP2, KSR1, ZNF155, CRTAP, ZNF264, MLNR, FAM24B, TBC1D7-LOC100130357,
TBC1D7, PCNX3, MAP3K11, SYDE2, GRHL1, WDR93, PEX11A, DNAH14, AHCYL2, SFRP4, EPDR1, FIMP1, GDF5, ADAMTS7, OTULIN, ADAM22, ST7L, CAPZA1, ACTR5, SETX, LRP6, NINL, TPBGL, FAM222A, RABGAP1,
PIK3CD, AJUBA, BICD2, SOX4, GDPD1, FAM89B, CARMIL3, WDR20, TOMM20, HSP90AA1, SLC35E1, LMO7, VGLL4, CLPP, FNDC3A, PPP1R9B, EBF4, ETV2, COX6B1, ZDHHC24, MIA2, ACTN3, MICAL1, KDM5A, CCDC77,
ASCL2, KHNYN, CBLN3, ECE1, RASGRF2, PGBDF, TMEFF1, TTLL7, RGL2, VHL, ADGRG6, CTHRC1, METTL26, EHBP1L1, POC1A, USP39, C2orf68, ANKRD34B, MTA3, KCNG3, CACFD1, NOL7, HNRNPF, ZBED5, RREB1,
THAP11, NUTF2, CENPT, TET2, PBX3, BET1, ITSN2, FEM1A, DNAH7, NQO2, TRIM25, TTC7A, MCFD2, KLK15, NANOS1, CPEB2, SPATA2L, RNF130, PDE4C, SLC4A11, SHROOM1, CEBPB, FGFBP3, AGO1, GNAO1,
AP3S2, CARNMT1, MATN3, BMP8A, LHPP, GJD3, FGF18, RASL10A, CCDC93, TRAP1, POMGNT2, MSTO1, STAT5A, CEP250, SERTAD3, DOCK9, DHRS4L2, SLC35B4, NCOA1, KCNH7, INKA1, CDHR4, PFKFB3, SNRNP35, GDI2,
SLC30A3, BFSP1, CDH22, FANK1, ZNF839, SDHAF1, PYROXD1, GAN, ALG14, DPF2, PDK1, AMZ2, MTRNR2L2, MSH3, DHFR, MAST1, FOXQ1, ADAMTSL4, DCBLD1, TENT5A, FBRSL1, SLC17A9, WRNIP1, MYLK4, PCGF3,
NPNT, DTNB, SBF2, BCAR3, KLF9, LIMD2, MRPL54, L1CAM, DDN, CEP126, APBA3, ANGPTL5, GPR157, EPHA10, RAB10, SMAGP, MBTPS2, RBM24, ZNF274, ENTPD8, SLC12A6, NREP, DCTD, LYN, STXBP2,
PCP2, EIF1AD, CHST7, BANF1, FBXW11, GDF7, LAPTM4B, PTPDC1, MEA1, KLHDC3, LCMT1, MIXL1, VAMP5, SGPP1, PRRT2, PLAG1, PAGR1, MVP, CHCHD7, C21orf91, RASA2, GOLT1A, DTNA, MFAP3, FAM114A2,
UBR3, METTL5, RCAN1, PAIP2, CHSY1, GLRA1, NEK10, WDR41, ZBTB11, YPEL3, TBX6, CPLX2, KMT2C, PRKD3, CTNNB1, BTG3, BOK, MTO1, STAMBPL1, ERN1, TMCC3, CCNF, PRRT1B, MARCHF5, CPEB3,
SMDT1, FCHO2, PACS2, BRF1, TP53I13, ABHD15, ZNF746, MYH9, ZZZ3, RAP2B, NFATC2, TYW1, SBDS, RALGAPB, SPAG4, C8orf88, GPR176, DCTN4, USP30, TUBB6, TPRA1, RIPK1, MCM2, L3MBTL4, TARBP1,
SLC25A24, MIF4GD, HEATR3, PPIC, B3GLCT, TYMP, SCO2, CIMAP1B, NPPC, NBPF3, BAG6, APOM, RNFT1, GRIN2D, PRLR, NRARP, RNF169, EFR3A, NETO2, NUP85, TEFM, MMP9, TBC1D30, MAP3K14, PEAK1,
HMG20A, EPCAM, POPDC1, SCRT1, FGFR2, DNAAF2, HILPDA, SP8, BAX, CATSPERQ, SLC52A2, FBXL6, FARSA, CALR, UBE2I, ENOSF1, FAM53A, DCTN1, TECPR2, MOB4, DCAF12, CINP, CCNJL, BCL11B, FOXA2,
METTL25B, ISG20L2, PLXNC1, LOC102724652, CRYAA, SLC35E2B, KCNC3, NIPSNAP3A, CD24, CCDC88A, ABHD17C, TRNAU1AP, MLKL, HHEX, CTDSP2, SPATA13, SFT2D3, PPP1R3D, FAM217B, HEATR5B, GPATCH11, COL9A2, C1orf115, RGPD3, ATG14,
ZNF703, TERF1, POU4F1, THBS1, CCNT2, C1QL1, DNAJC11, HTR1D, NTAN1, WNT1, SDHB, RHBDF1, MPG, RBL2, PTPN3, CANX, GSK3B, CGGBP1, C3orf38, ANPEP, RAB20, PITPNC1, CC2D1A, BRME1, CSGALNACT2,
WDR35, TRIM47, PPP1R2, PLEKHH2, ZNF517, ARHGEF19, CYP20A1, E2F6, SHMT2, PIEZO1, NICN1, ANAPC4, CIMIP6, SHQ1, FSCN1, XTBD1, LRRC58, MAPK1, COL23A1, COPS4, C16orf86, FAM241A, ARHGAP29, BMP4, RORA,
NAP1L1, MYOZ3, TXN2, NR3C1, USP46, STAT1, THOP1, SGTA, EXOC2, PPP1R13L, POLR1G, LRBA, TNRC6B, MOXD1, PREP, HGS, ARL16, IFT38, C16orf90, KIAA1958, HSDL2-AS1, BORCS6, PPP1CB, LIPG, GLCCI1,
FAM177A1, RPP25L, FNTB, INKA2, FN3K, STAM2, ECPAS, EMSY, SCN3B, RTTN, EIF2AK1, ZNF777, DDAH1, ODF2, OPLAH, FZD7, ZNF711, SATL1, ERBIN, SLC35A3, ZNF780A, TWF2, POGLUT2, BIVM, ELP1,
ABITRAM, LRP2BP, ANKRD37, SAMD4A, RIMBP3C, RIMBP3B, CCNB2, EVI5, VIPR1, ZNF331, NHLRC2, DCLRE1A, WNT10B, LDLRAD4, SKI, GNAL, ZNRF2, TRIP12, FBXO36, DHX40, ARHGEF17, ITCH, KLF10, JMJD1C, EXOC3L4,
CDIPT, CUX1, LAD1, CFD, ACBD3, FAM184A, UBE2L3, SETD9, ZNF512B, DNAAF11, RIMBP3, RBKS, ELK3, BABAM2, GNPDA2, KLHL18, KIF9, RBP7, CHGB, FRG1, IMMP1L, ELP4, SGF29, CDO1, NFE2L3,
PHPT1, MAMDC4, ERBB3, USP48, PEX16, M6PR, LARGE2, KLRG1, STON2, RCC2, AFG2B, ROMO1, NFS1, JUNB, GATM, ETNK1, EBAG9, CYP27B1, ISM2, COL18A1, ARRDC2, ADM, PPP4R3A, NDFIP1, CCNP,
PPFIBP2, NAB1, DENND2C, NEIL1, KMT5B, HOXD1, SLC17A5, JADE2, DLL3, NDRG2, ZSCAN31, PTPN21, ITPRIPL1, PLEKHF2, C1QTNF5, GXYLT1, TET1, MRPS35, TMEM63A, TASP1, BCL2L11, GLE1, ZNF606, ZNF425, ZNF398,
SOS2, RAN, HIPK3, PIK3C2B, ARID1A, VAMP4, PREX1, OTUB2, NPAS2, EFCC1, DNAJC27, CFAP92, TTC23, STK10, LRRC28, LRP4, TLE3, PHLPP1, B9D1, NHLRC1, FOXD2, MECR, ILKAP, TMTC1, OAT,
NEDD9, CEP85L, ABTB2, THAP4, ATG4B, VANGL1, NOC2L, KLHL17, HEXB, EMX1, CENPS-CORT, CENPS, HAUS4, TMEM50A, LRWD1, ISM1, ALKBH4, KAT6A, HAGH, FAHD1, FZD2, IFT22, GEMIN4, SPCS3, PYGB,
FBXO30, CRTC3, ZBTB46, CNNM2, SNED1, RIOK1, POLR2G, CEP170B, CAGE1, RGS9BP, ANKRD27, SIDT2, NSD2, RANBP2, VPS29, RAD9B, DLX1, MCUR1, CYP2R1, WWTR1, P3H4, NTSR2, LCLAT1, FKBP10, CCDC120,
ZNFX1, SLC2A13, RELN, TXNDC15, MBD4, IFT122, ESYT2, MTCL2, XXYLT1, P2RY2, RWDD3, UBTD1, MMS19, CAMLG, SPR, EGLN2, TFEB, KDM4C, TMBIM6, STX16, BTG1, USP47, FLYWCH2, LINC02210-CRHR1, DENND2B,
MORC3, DOCK1, ZNF473, VRK3, DDX60L, LIMS2, ARL2, GOLGA3, DLGAP3, N4BP2, LYRM2, DNAJC16, CASP9, TMEM182, SLC67A2, GAPDH, ZNF599, ATXN7L3, KIRREL2, PLXND1, TIGAR, ARFGEF1, DLX4, RPUSD1, RFX3,
CHTF18, TMEM59L, SNAP25, FAHD2A, CRLF1, MCMBP, TTC8, SOX12, CENPN, SRF, RNF125, RBM43, DSE, HTR7, ABCD3, C14orf119, ATMIN, ACIN1, MAP3K1, TMPO, RFC1, WASHC4, TSR1, SGSM2, POLN,
JUND, HDGF, HAUS3, HECW2, NFKB1, LRRC59, RHPN2, CEBPD, GRAMD2B, GAREM2, WTIP, KLHL32, HACL2, ARHGAP27, PRKCZ, HEBP1, BARHL1, AKAP8, AHR, MOCS2, UBE2L6, ITGB8, MRPL42, LENG8, GFI1,
MIOX, EXOSC10, ADM2, TM9SF1, PTBP3, ABCB1, POPDC3, IQCC, DCDC2B, CCDC28B, PRRT1, PPT2, UACA, GPSM2, UBN1, HEATR5A, GLYR1, EPB41L4B, SLC9D1, TCF25, DCUN1D2, PFN1, ENO3, CRH, RAB5IF
